prdx3
Homo sapiens, Harmonizome dataset GeneRIF Biological Term Annotations

peroxiredoxin 3. This gene encodes a mitochondrial protein with antioxidant function. The protein is similar to the C22 subunit of Salmonella typhimurium alkylhydroperoxide reductase, and it can rescue bacterial resistance to alkylhydroperoxide in E. coli that lack the C22 subunit. The human and mouse genes are highly conserved, and they map to the regions syntenic between mouse and human chromosomes. Sequence comparisons with recently cloned mammalian homologs suggest that these genes consist of a family that is responsible for the regulation of cellular proliferation, differentiation and antioxidant functions. This family member can protect cells from oxidative stress, and it can promote cell survival in prostate cancer. Alternative splicing of this gene results in multiple transcript variants. Related pseudogenes have been identified on chromosomes 1, 3, 13 and 22. [provided by RefSeq, Oct 2014] (NCBI Entrez Gene Database, 10935)

Set type: biological term
Association: gene-biological term associations from literature-supported statements describing functions of genes
Measurement: association by literature curation

Genes (11):
HIF1A, LRRK2, MIR23B, MIR383, NFKB1, PRDX1, PRDX2, PRDX3, PRDX4, PRDX6, RPS6KC1
